# UDP-glucose:glycoprotein glucosyltransferase activity

Organism: Drosophila melanogaster
Source: Gene Ontology annotations
Aspect: molecular function
Evidence codes: IBA biological aspect of ancestor; IDA direct assay; IEA electronic annotation

Catalysis of the addition of UDP-glucose on to asparagine-linked (N-linked) oligosaccharides of the form Man7-9GlcNAc2 on incorrectly folded glycoproteins.

Genes annotated directly (1):
- Uggt (UDP-glucose-glycoprotein glucosyltransferase): enables, IDA PMID:22960071; IDA PMID:7729408; IEA; IBA

Identifier: GO:0003980
Synonyms: UGGT activity
Parent terms: is a UDP-glucosyltransferase activity
